Disease: decubitus ulcer
Species: Drosophila melanogaster
Database: Alliance of Genome Resources disease annotations
Description: A chronic ulcer of skin where the ulcer is an ulceration of tissue deprived of adequate blood supply by prolonged pressure.
Identifier: DOID:8717
Synonyms: Bedsore; bed sore; Bedsores; bed sores; decubitus (pressure) ulcer; decubitus ulcer any site
Parent terms: is a chronic ulcer of skin
Evidence codes: IEA electronic annotation

Associated genes (2):
- Pvr (PDGF- and VEGF-receptor related): marker via orthology, IEA based on KDR (Hsa)
- sima (similar): marker via orthology, IEA based on Hif1a (Rno)
